GOMF_HISTONE_H4_ACETYLTRANSFERASE_ACTIVITY
Mus musculus, MSigDB 2026.2.Mm, GO molecular function

histone H4 acetyltransferase activity

Exact source: GO:0010485

Members (23):
Kat7, Meaf6, Ing3, Nat8f7, Brpf1, Jade2, Brca2, Ing4, Naa50, Usp22, Nat8f3, Kat6a, Brd1, Atf2, Kat8, Kat2a, Ep300, Naa60, Jade1, Hat1, Brpf3, Kat5, Naa40
